Disease: Wilms Tumor 5
Species: Rattus norvegicus
Database: Rat Genome Database disease ontology annotations
Description: Susceptibility to Wilms tumor can be caused by mutation in the POU6F2 gene on chromosome 7p14. (OMIM)
Identifier: DOID:9001781
Synonyms: bilateral radial aplasia with Wilms tumor; POU6F2-RELATED CONDITION; Wilms Tumor and Radial Bilateral Aplasia; WT5; WTSL
Parent terms: is a hereditary Wilms' tumor
Evidence codes: ISO sequence orthology

Genes annotated directly (1):
- Pou6f2 (POU class 6 homeobox 2): ISO from ClinVar PMID:11284034 | susceptibility, ISO from OMIM
